Organism: Rattus norvegicus
Source: Gene Ontology annotations
Aspect: biological process
Evidence codes: IBA biological aspect of ancestor; IDA direct assay; IMP mutant phenotype; ISO sequence orthology

Genes annotated directly (6):
- Jam3 (junctional adhesion molecule 3): involved in, ISO
- Actb (actin, beta): involved in, ISO
- Rdx (radixin): acts upstream of or within, ISO | involved in, IMP PMID:16952556
- Atp8b1 (ATPase phospholipid transporting 8B1): involved in, ISO
- Insc (INSC, spindle orientation adaptor protein): involved in, IBA
- Rab14 (RAB14, member RAS oncogene family): involved in, IDA PMID:18429929

Genes annotated directly: acts upstream of or within, ISO (7):
Arf4, Celsr1, Dlg5, Hcn1, Napa, Nckap1, Vangl2

GO term: apical protein localization
Any process in which a protein is transported to, or maintained in, apical regions of the cell.
Identifier: GO:0045176
Synonyms: apical protein localisation; establishment and maintenance of apical protein localization; establishment and maintenance of protein localization in apical part of cell
Parent terms: is a intracellular protein localization
